Compounds and their targets, Probes & Drugs
Organism: Homo sapiens

PD018047: ADORA3 (biochemical pActivity 5.1)
TROXERUTIN: ADORA3 (biochemical pActivity 5.12); PTGS1 (biochemical pActivity 4.65)
PD181469: ADORA3 (biochemical pActivity 5.16); ADORA2B (cellular pActivity 6.19); ADORA1 (cellular pActivity 4.56)
PD069539: ADORA3 (biochemical pActivity 5.44); ADORA1 (biochemical pActivity 7.57); ADORA2A (biochemical pActivity 5.34)
PD016313: ADORA3 (biochemical pActivity 5.58; cellular pActivity 7.0); HSF1 (cellular pActivity 5.79)
PD089147: ADORA3 (biochemical pActivity 5.67; cellular pActivity 5.67); ADORA2A (biochemical pActivity 5.2; cellular pActivity 5.2); ADORA1 (biochemical pActivity 7.24; cellular pActivity 7.24)
MS417: ADORA3 (biochemical pActivity 5.85); TSPO (biochemical pActivity 6.4); BRD4 (inhibitor; biochemical pActivity 7.52; cellular pActivity 7.74)
PD092332: ADORA3 (biochemical pActivity 5.89); ADORA2A (biochemical pActivity 6.32); ADORA1 (biochemical pActivity 7.05)
PD242990: ADORA3 (biochemical pActivity 5.89; cellular pActivity 6.59)
PD133459: ADORA3 (biochemical pActivity 6.36; cellular pActivity 6.09); ADORA1 (cellular pActivity 4.43)
CPA: ADORA3 (biochemical pActivity 7.21); ADORA2A (biochemical pActivity 6.1); ADORA1 (biochemical pActivity 8.35)
PD082085: ADORA3 (biochemical pActivity 7.22); SLC29A1 (biochemical pActivity 4.75)
AB-MECA: ADORA3 (biochemical pActivity 7.67)
Cordysinin B: ADORA3 (biochemical pActivity 7.82); NS5B (biochemical pActivity 4.33)
N6-(3-Iodobenzyl)-2'-O-methyladenosine: ADORA3 (biochemical pActivity 8.77)
PD091678: ADORA3 (cellular pActivity 4.53)
PD180392: ADORA3 (cellular pActivity 4.72); ADORA2B (cellular pActivity 5.35); ADORA1 (biochemical pActivity 7.89; cellular pActivity 7.81)
PD091681: ADORA3 (cellular pActivity 4.75)
PD091675: ADORA3 (cellular pActivity 4.88); ADORA2A (cellular pActivity 4.36)
PD217825: ADORA3 (cellular pActivity 5.08); ADORA2A (cellular pActivity 5.47)
PD186877: ADORA3 (cellular pActivity 5.48)
PD092590: ADORA3 (cellular pActivity 5.5); ADORA2A (cellular pActivity 5.38)
PD120979: ADORA3 (cellular pActivity 5.51); ADORA2A (cellular pActivity 5.23); ADORA1 (cellular pActivity 5.5)
PD217932: ADORA3 (cellular pActivity 5.57); ADORA1 (cellular pActivity 5.8); ADORA2A (cellular pActivity 5.5)
PD085232: ADORA3 (cellular pActivity 5.6); ADORA2A (biochemical pActivity 8.08; cellular pActivity 8.1)
PD217956: ADORA3 (cellular pActivity 5.66); ADORA2A (cellular pActivity 5.41)
PD179797: ADORA3 (cellular pActivity 5.72)
PD179630: ADORA3 (cellular pActivity 5.79)
PD080771: ADORA3 (cellular pActivity 5.79); ADORA2A (biochemical pActivity 8.57; cellular pActivity 8.27)
PD217814: ADORA3 (cellular pActivity 5.82); ADORA1 (cellular pActivity 5.64); ADORA2A (cellular pActivity 5.7)
N-(2,6-diphenylpyrimidin-4-yl)benzamide: ADORA3 (cellular pActivity 5.89); ADORA1 (cellular pActivity 6.17)
PD179634: ADORA3 (cellular pActivity 5.92)
PD187055: ADORA3 (cellular pActivity 5.95)
PD218035: ADORA3 (cellular pActivity 6.0)
PD187048: ADORA3 (cellular pActivity 6.04)
PD179970: ADORA3 (cellular pActivity 6.06)
PD083169: ADORA3 (cellular pActivity 6.1); ADORA1 (cellular pActivity 5.39); ADORA2A (biochemical pActivity 8.28; cellular pActivity 8.27)
PD179669: ADORA3 (cellular pActivity 6.12); ADORA2A (cellular pActivity 6.25); ADORA1 (cellular pActivity 7.3)
PD179990: ADORA3 (cellular pActivity 6.2)
PD180349: ADORA3 (cellular pActivity 6.26)
